Set: F36P HAEMATOPOIETIC AND LYMPHOID TISSUE TenPx29
Species: Homo sapiens
Database: Enrichr library CCLE Proteomics 2020
Set type: proteins with high abundance in a cell line or tissue by mass spectrometry
Resource: https://portals.broadinstitute.org/ccle

Genes (898):
AAMP, ABRAXAS2, ACAT2, ACP5, ACSM3, ACTBL2, ADAT2, ADSL, AFMID, AGFG1, AIF1, AK6, AKNA, AKR1A1, AKT2, ALAD, ALKBH6, ANAPC16, ANAPC5, ANAPC7, ANK1, ANKRD11, ANKRD27, ANKRD49, ANKRD52,
ANKRD54, ANP32A, ANXA7, APBA2, APOBR, APOC1, APOE, ARAP1, ARFGAP2, ARHGAP1, ARHGAP15, ARHGAP25, ARHGAP9, ARIH1, ARL14EP, ARL5B, ARMC6, ARRB1, ARSK, ASF1A, ASMTL, ASNS, ATAD3C, ATG101, ATG13,
ATG3, ATG4C, ATP6V1G1, ATP8B3, ATXN2, ATXN7L3B, B3GALNT1, BABAM1, BID, BIN2, BIRC7, BLVRA, BLVRB, BMP2K, BRAF, BRAP, BRF2, BRSK2, BSDC1, BTK, BUD31, C16orf86, C1orf52, C2orf68, C3orf52,
C4orf33, C8orf76, C9orf40, CA1, CA4, CA5B, CA8, CAB39, CACYBP, CALB1, CALHM5, CALML3, CALR, CAMKMT, CARD11, CARD16, CARM1, CASP10, CASP3, CASP7, CASP9, CASTOR1, CBFA2T3, CCDC124, CCDC15,
CCDC167, CCDC175, CCDC25, CCDC28B, CCDC43, CCDC85C, CCDC9, CCDC91, CCDC92, CCND3, CD300A, CD33, CD34, CD4, CD69, CD7, CD84, CDC16, CDC26, CDC27, CDC37, CDC37L1, CDC42SE1, CDIN1, CDK1,
CDK3, CDKN2C, CEP192, CEP85, CEP97, CFAP100, CFAP36, CGGBP1, CHAF1A, CHAF1B, CHEK2, CHML, CHRAC1, CHST10, CIAO1, CIAO2A, CIAO3, CISD2, CKAP5, CKB, CLIC2, CLNS1A, CMBL, CMPK2, CMTM5,
CNKSR3, CNOT3, CNOT6L, CNOT9, CNPY3, CNRIP1, CNTNAP2, CNTRL, COL23A1, COL25A1, COL2A1, COL5A3, COPS2, COPS3, COPS4, COPS6, CORO7, COXFA4L2, CPOX, CR1, CREB1, CREG1, CRIPT, CRTC1, CRTC3,
CRYM, CSPP1, CST7, CTH, CTU2, CUEDC2, CUTA, CXorf38, CXXC5, CYRIB, CYTL1, CZIB, DAAM2, DCAF15, DCK, DCTN2, DDI2, DDT, DDX3Y, DEF6, DENND5A, DENR, DERA, DET1, DFFB,
DGKZ, DHFR, DHFR2, DHRS11, DIAPH1, DIAPH3, DIS3, DMAC2, DMXL1, DNAH9, DNAJC17, DNAJC6, DNAJC9, DNM2, DNM3, DOCK11, DOK2, DOLPP1, DPF1, DPF3, DPH5, DR1, DRAP1, DRG1, DTWD1,
DTWD2, DUS1L, ECSIT, EDEM1, EEF1AKMT1, EEF1B2, EEF2K, EFEMP2, EGFL7, EID2, EIF3J, EIF3M, EIF4E, EIF4EBP1, EIF4ENIF1, EIPR1, ELAC1, ELAPOR2, ELK1, ELP2, EMILIN2, ENSA, EP400P1, EPB41, EPHA3,
EPS15, ERG, ESPN, ESYT1, ETF1, EYA3, F9, FAF1, FAH, FAM117A, FAM117B, FAM53B, FAM53C, FBLN2, FBXO30, FBXO4, FBXO6, FBXO7, FBXW9, FCGR2A, FDX2, FECH, FER, FERMT3, FES,
FIZ1, FKBP3, FKBP5, FKBP8, FN3K, FNBP1, FTH1, FTL, FYB1, GAB2, GABPA, GALM, GAPVD1, GART, GATA1, GATAD2A, GCLM, GDI2, GDPD1, GET3, GFI1, GFI1B, GFRA2, GGACT, GIGYF2,
GIT2, GK, GLMN, GLUL, GM2A, GMNN, GMPR, GOLGA8Q, GOT1, GPATCH11, GPSM3, GPX3, GPX4, GRAP2, GRK2, GSDMD, GSE1, GSPT1, GSTO1, GTF2A1, GTPBP1, GTSE1, GTSF1, GYPA, GYPC,
H2AC4, HAAO, HAT1, HAUS1, HBE1, HBG1, HBG2, HBQ1, HBS1L, HBZ, HCK, HDAC10, HDAC6, HDAC7, HDAC8, HDDC2, HDGFL2, HDGFL3, HEATR3, HEATR6, HEBP1, HEMGN, HEPH, HERC1, HHEX,
HIC2, HIKESHI, HINT1, HLA-DPA1, HLA-DQA1, HLA-DQB1, HLA-DQB2, HLA-DRB3, HLA-DRB5, HMBS, HMGN1, HMGN3, HNRNPD, HNRNPM, HOXB4, HPF1, HPGD, HPGDS, HPS1, HRC, HSF1, HSP90AB1, HSPA4, HSPBP1, ICAM3,
ICAM5, IDE, IGFBP2, ILRUN, INPP4A, INPP5B, IPO7, IQCB1, IRAG2, ISOC1, ISYNA1, ITGA2B, ITGAX, ITGB2, ITM2A, ITPR1, ITSN1, KATNBL1, KCMF1, KCNK6, KHK, KIAA0232, KIF11, KIF13A, KIF2A,
KIF2C, KIZ, KLF1, KLHDC4, KLHL9, KPNB1, LATS1, LCP2, LDB1, LHPP, LIG1, LIMD2, LIMS1, LRPAP1, LRRC14, LRRC47, LRRC8B, LRSAM1, LTF, LTV1, LXN, LZIC, MAD2L1, MAF1, MAML3,
MAP1A, MAP1S, MAP2K2, MAP3K4, MAP4K1, MAP7, MAPK12, MAPK8, MAPKAPK2, MBD3, MCFD2, MCRIP1, MCTP2, MED26, METAP2, METTL21A, MEX3B, MITF, MLC1, MLLT10, MLLT11, MND1, MOB1B, MORC3, MPC1,
MPIG6B, MPP1, MRI1, MRPS18C, MRTFA, MSH2, MSL2, MTHFR, MTMR12, MTRFR, MVB12A, MYB, MYCN, MYH7B, MYL4, MYO1F, MYO9A, MYO9B, N4BP2, NAA10, NAA15, NACA, NACA4P, NACC1, NADK,
NADSYN1, NAF1, NANP, NAP1L1, NAP1L4, NAP1L5, NARF, NASP, NAT9, NCAPD2, NCAPG, NCAPH, NCAPH2, NCF2, NCF4, NCK1, NCOA1, NCOA7, NDST2, NDUFC1, NENF, NFATC1, NFE2, NFKBIE, NIPSNAP3A,
NME1, NOAZFP, NOS1, NOS3, NPM1, NPM3, NQO2, NRDC, NSFL1C, NSMAF, NUDC, NUDCD1, NUDT3, NUDT4, NUDT5, OAT, OGFOD2, OLA1, OSBPL6, OTUB1, OTX1, PA2G4, PAICS, PAIP2, PANK4,
PAPSS1, PARK7, PARVG, PASK, PATL1, PAX6, PAXBP1, PCMT1, PCNP, PCTP, PCYT1B, PDCD4, PDCD7, PDCL, PDCL3, PDE2A, PDIA2, PDIA3, PDRG1, PDXP, PEAR1, PFDN2, PFDN4, PFDN5, PFDN6,
PGD, PGLS, PHACTR4, PHC1, PHETA1, PHGDH, PHKB, PIH1D1, PIK3AP1, PIK3CA, PIK3R2, PIP4K2A, PITHD1, PITX1, PJA2, PKLR, PLCB2, PLCL1, PLD6, PLEKHF1, PLEKHF2, PLEKHM2, PLEKHO2, PLGRKT, PLIN2,
PLTP, PLXNC1, POLA1, POLE3, PPAT, PPID, PPIH, PPIL3, PPIP5K1, PPIP5K2, PPM1F, PPM1G, PPM1H, PPP1R1A, PPP2CA, PPP2R2D, PPP2R5A, PPP3CA, PPP3CB, PPP6C, PPP6R1, PPP6R2, PPP6R3, PRAM1, PRDX6,
PRG2, PRIM2, PRKAR2B, PRKCB, PRKCQ, PRKCSH, PRKRA, PRMT3, PRMT9, PROS1, PRPF39, PRPSAP1, PRR3, PRSS21, PSME1, PSMG1, PSMG2, PSTPIP2, PTEN, PTGES3, PTP4A1, PTP4A2, PTPN18, PTPN22, PTPN7,
PTPRC, PTPRCAP, PTTG1, PUM3, PYROXD2, QTRT1, RAB33A, RAB37, RAB44, RABL6, RAC3, RAD23A, RAD23B, RAN, RANBP1, RAPGEF1, RAPGEF2, RASSF5, RBBP7, RBX1, RCHY1, RCSD1, RDH16, RECQL4, REL,
RENBP, REPS1, REXO2, RFESD, RFK, RFXANK, RGS10, RGS18, RHAG, RHOG, RILP, RILPL2, RIN3, RNF138, RNF146, RNH1, ROBO2, RPAP3, RPE, RPL31, RPS17, RPS5, RPS6KB2, RPUSD2, RTCA,
RTN2, RTN4RL2, RUBCN, RWDD4, S100PBP, SACK1A, SAMSN1, SAXO6, SCGN, SCYL2, SDCCAG8, SDSL, SEC14L1, SEC31A, SEC61A1, SET, SGK3, SH3BP1, SH3BP5, SH3GL1, SH3GLB1, SHFL, SIGLEC5, SIGLEC6, SIK3,
SIRAL2, SIRT6, SKA1, SLAIN2, SLBP, SLC2A2, SLC39A3, SLC48A1, SMAD4, SMAD5, SMAP2, SMC2, SMC4, SMNDC1, SMYD5, SNAP29, SNCA, SNRPG, SNTA1, SNUPN, SNX1, SNX2, SNX3, SNX5, SOCS2,
SPAG7, SPAST, SPC24, SPC25, SPI1, SPIN4, SPINK5, SPN, SPTA1, SPTB, SRM, SRP19, SSB, SSBP3, SSNA1, SSX2IP, ST13, STAP1, STAT5A, STAT5B, STAU2, STIP1, STK26, STMN1, STMN2,
STOML2, STON2, STRADA, STRN, STX10, STXBP5, SUMO2, SVBP, SWAP70, SYAP1, SYNJ2, SZRD1, TAB1, TAB2, TACC3, TAF12, TAL1, TALDO1, TATDN1, TBC1D22B, TBCA, TBPL1, TCF12, TDP2, TESK1,
TFE3, TFR2, TGDS, TGFB1, THEMIS2, TIPIN, TIPRL, TLN1, TMC6, TMCO6, TMEM106A, TMEM160, TMEM167B, TMEM263, TMEM45B, TNFAIP8, TNPO2, TOMM5, TPRKB, TRAFD1, TRAPPC5, TRIB3, TRIL, TRIM5, TRIM58,
TRIP13, TRIR, TRMT1, TRMT10A, TRMT2A, TRMT5, TSEN54, TSG101, TSR2, TTC1, TTC4, TUBB, TUBG2, TUSC3, TUT4, TXN2, TXNDC11, TXNDC12, TXNDC9, TXNL1, UBA5, UBA6, UBAC1, UBBP4, UBE2B,
UBE2F, UBE2L6, UBE2M, UBE2N, UBE2NL, UBE2O, UBE2T, UBE2V1, UBL7, UBR7, UBXN1, UBXN2A, UBXN2B, UBXN6, UCHL3, UCK1, UCK2, UNC13D, UPF1, UPF2, UPF3B, URI1, UROD, UROS, USP14,
USP15, USP25, USP48, USP5, UTP14C, VAT1, VAV3, VBP1, VCF1, VNN1, VPS28, VPS37B, VRK1, WARS1, WASF2, WBP2, WDFY4, WNK1, WNT5B, WRAP73, WT1, XPNPEP1, XPO1, XPO7, XPOT,
YJU2, YOD1, ZBED1, ZBTB34, ZBTB48, ZC3H15, ZFAND2B, ZFAND3, ZFAND6, ZFYVE19, ZKSCAN4, ZNF282, ZNF385A, ZNF408, ZNF433, ZNF609, ZNF623, ZNF76, ZNF787, ZNF91, ZNG1A, ZSCAN26, ZWINT
